Organism: Rattus norvegicus
Source: Rat Genome Database disease ontology annotations
Evidence codes: IEP expression pattern; ISO sequence orthology

Genes annotated directly (8):
- A2m (alpha-2-macroglobulin): IEP PMID:17722867
- Ada (adenosine deaminase): IEP PMID:20809996
- Bche (butyrylcholinesterase): IEP PMID:20138875
- Cd1d1 (CD1d1 molecule): exacerbates, ISO PMID:15731095
- Hp (haptoglobin): ISO PMID:19567273
- Il4 (interleukin 4): treatment, IEP PMID:24731531
- Prf1 (perforin 1): ISO PMID:19651871
- Tlr9 (toll-like receptor 9): ISO PMID:18565585

Further genes annotated to more specific terms (22):
Ccl2, Ccl3, Ccl5, Chrm2, F2, Fos, Hcrt, Hspa4, Ifng, Il10, Il23a, Mbl2, Nos2, Pcna, Pik3cg, Pmch, Prg2, Ptgs2, RT1-Db1, Soat1, Tslp, Vim

Disease: trypanosomiasis
A parasitic protozoa infectious disease that involves infection caused by parasitic protozoan of the genus Trypanosoma in animals and humans.
Identifier: DOID:10113
Synonyms: Trypanosomiases
Parent terms: is a parasitic protozoa infectious disease; is a Euglenozoa Infections
Child terms with annotated genes: sleeping sickness (5); Chagas disease (18)
